# ZSCAN21 (zinc finger and SCAN domain containing 21)

Organism: Homo sapiens
Source: ChEA3 tissue library, hematopoietic
Content: genes co-expressed with the factor in samples of this tissue

Co-expressed genes (300):
ABC13-48559800H2.2 GRK6P1 RP11-678D18.1 CTA-440B3.1 TCAF2P1 ECEL1P1 TRIM77 ZNF565 FNDC8 RP11-478B9.2 VPS41 RP11-73B2.6 RP11-508N22.11 PABPC1P10 RGS18 PKIA EEF1E1-BLOC1S5 TRIM9 RPS3P6 AC093716.1 CNOT6 MYO9A RP11-262M14.2 RP11-885B4.2 RPL23AP3
DOP1B RP11-134K13.2 ENPP7P14 RBM44 RP11-302F12.1 PPIAP29 AGPAT5 RPL23AP32 PIGHP1 UXS1 RP11-2H8.3 DENND1A AC016716.1 LARS2 TUT7 EIF4A2P4 PSMC1P10 LIN9 ZNF652 SPDYE4 SMIM19 DCTN4 INTS8 GTF2H2 CA11
NDUFAB1P1 ANAPC13 CEBPZ TYW1 SNRPCP2 RP11-463H24.1 AC005189.6 IL12A JAM2 XRCC6P1 CNIH4 RPL17P33 RP11-346C16.4 RAB6C GAPDHP14 GAPDHP23 PRPS2 WDFY3 STARD3NL SRP72P1 RPL7P25 METTL8 RBMXP4 CDC42P6 NSUN7
AC000041.10 CCDC15 RABIF TPST2 RP11-317B17.3 JMJD4 HEATR5B ATP23 CLGN MAP7D3 RP1-249H1.3 TMEM260 DNAL4 FBXO38 AMY1C MPHOSPH10 TRIM36 SNX5P1 P2RY14 SNRNP200 GXYLT1 HSD17B7 REV3L RP11-528A10.2 PAIP2
AP000797.1 ERCC3 SDK1 PCF11 NPIPB9 RP11-763B22.3 CCDC83 RP11-269M20.1 FXNP2 GAPDHP73 XXBAC-B33L19.15 GPR158 ZNF101P2 FBXL22 SPMIP2 AC024162.2 RP11-170L9.1 ARMCX3 UQCRBP2 METTL24 H3C1 IL37 RP11-58A11.2 OBSCN-AS1 RP11-317B7.2
RP11-268I9.1 CCDC61 SNUPN RPL29P30 AL022067.1 GLIPR1L1 TMX3 TRIM27 ASB6 LYG1 RP11-496H15.2 CTD-3214H19.12 SEL1L FRY CYP4V2 PCMTD1 COX20 ENPP7P2 SNRPGP1 GPR22 COPS5 MAML2 SMC1A ABCC11 RP11-415K20.1
ZNF730 NFKBIZ BRD9 RNF144A PHB1P19 DUSP6 ROBO2 RBMY2FP TTBK2 RFPL2 RP11-824M15.3 RPS3AP33 FRG1BP PIBF1 PRAC1 RPL21P67 HMGN2P27 MRPS21P9 AC020983.5 NUTF2 ELAPOR2 RPL7P38 RP11-411B10.4 SPAG7 GBP4
HSD17B14 HACL1 MRPS36P1 VTA1 RNF214 EEF1A1P2 TRIO TAF11 DDX43 SLTM GJB7 LNPK CTBS PEG3 TMEM9 AC241585.1 MTND4LP26 C8orf88 POP1 FRG1EP CBFB EIF4HP2 RIC3 RPL7 CFAP300
TVP23A ETFRF1 RPS26P8 LDHC RP11-748L13.7 RP11-546B8.5 RP11-404P21.8 RPL7P10 RPL12P10 LONP2 BLOC1S5 MMS19 FTH1P12 GBA1LP TPI1P2 FTCDNL1 DGKA RP11-544A12.5 LLNLF-191C12.1 ETNK2 RNF34 ATP6V1D EHD3 AC017083.2 PIR
VCF1 ATMIN LRCH3 FAM174B CTD-2063L20.1 KRT18P59 RP11-307I14.2 ITPR1 FRG1GP TMEM218 AKAP7 RP11-108M9.5 TEX56P PSMC1P7 RPL23AP37 PDS5A RP11-409K15.1 RPS14P8 RP11-20O24.4 WFDC11 CTNS ITFG2 CALM1 NPIPB8 PCCB
FCHO2 CD58 ASF1A EEF1A1P33 NBAS TAF12 TMEM255B RP11-264F23.1 TMEM35B NSMCE2 FBH1 LYSMD2 FAM133B RP6-159A1.2 PCK1 NOLC1 RPL7AP10 LYRM7 SAP30L CHRNA2 RP11-558O12.1 QARS AUH XRCC6 BMERB1
RP11-555K12.1 CNOT7 ELMO1 RP11-62H7.3 FAIM NUP214 SLC25A46 MED12L MTX2 AEN EGR1 LYPLAL1 FRG1DP KCNN1 AC009414.1 SUCLA2 BACH1 RP11-133K1.1 PPIAP31 RPL21P2 SYT16 RPS2P4 CACNA1C EMSY VEZT
